microRNA set: DIRAS2
Species: Homo sapiens
Database: miEAA, NPInter mature

microRNAs (40):
hsa-miR-4307, hsa-miR-1915-3p, hsa-miR-23a-3p, hsa-miR-1297, hsa-miR-758-3p, hsa-miR-23b-3p, hsa-miR-18a-3p, hsa-miR-568, hsa-miR-548l, hsa-miR-128-3p, hsa-miR-1229-3p, hsa-miR-520h, hsa-miR-216a-3p, hsa-miR-2052, hsa-miR-19b-1-5p, hsa-miR-3681-3p, hsa-miR-26b-3p, hsa-miR-520g-3p, hsa-miR-3182, hsa-miR-18b-3p, hsa-miR-429, hsa-miR-559, hsa-miR-513a-3p, hsa-miR-518a-3p, hsa-miR-1283,
hsa-miR-595, hsa-miR-873-5p, hsa-miR-373-3p, hsa-miR-527, hsa-miR-130a-3p, hsa-miR-3171, hsa-miR-4735-3p, hsa-miR-644a, hsa-miR-548t-5p, hsa-miR-19a-3p, hsa-miR-200b-3p, hsa-miR-323b-3p, hsa-miR-485-3p, hsa-miR-200c-3p, hsa-miR-23c
